Gene set: U-2932
Species: Homo sapiens
Database: Harmonizome dataset Klijn et al., Nat. Biotechnol., 2015 Cell Line Gene Expression Profiles
Description: cell line derived from blood (Klijn et al., Nat. Biotechnol., 2015)
Set type: cell line
Association: gene-cell line associations by differential expression of gene across cell lines
Measurement: gene expression by RNA-seq

High expression (1641):
TAF4B, TXNL1, PMAIP1, FBXO46, PHLPP1, CXCR5, CHMP2B, ZNF654, CGGBP1, C18orf54, LOC100505549, SENP5, CEP19, SS18, RNF168, LMAN1, ZCCHC2, RBM15, VPS4B, SNORA14B, C3orf38, TRNAU1AP, SEC62, TYW3, NUP62,
RPRD2, ACADM, TBL1XR1, SC5D, SIAH2, NKAPD1, NUDT17, MRPS21, POLI, HDHD2, LONP1, SPCS3, HAPSTR1, SDE2, SETX, POLR3GL, NEDD4L, SDHD, TRAPPC8, PAFAH1B2, MBNL1, LARP4B, BLM, MON1A, YTHDF2,
SEC11C, TBCCD1, IFT46, DLAT, SENP2, MIR4751, SEC61B, POLR3C, BORCS6, LOC100289361, MRPL54, SETD2, DDX6, ATF4, HERPUD1, ATF5, SNAI3-AS1, GOLPH3L, SERP1, PRPF3, RELCH, ST6GAL1, EML6, PIGN, RNU7-1,
TIMM8B, PHAX, MIS12, ARCN1, LOC646778, PIH1D2, NGLY1, AGGF1, METTL14, SMG1P7, FBXL3, PPP1R10, PEX12, NIPA2, LYSMD3, WEE1, MCL1, SNHG33, LRRK1, MIR922, ARK2N, TOR3A, SHQ1, EHD1, KDSR,
WHAMM, BCL2, WDR7, GPHRA, IER3IP1, SDR39U1, METTL16, FAM53C, LINC01023, BMF, PIK3CA, HAUS2, BTBD1, SERINC4, TMEM243, MFN1, NARS1, TCF4, FDX1, SELENOK, RBM26-AS1, ELL3, NR1H2, USP2, PIK3C3,
ZSCAN22, AFTPH, C12orf60, MED12L, LOC554249, ZNF776, ADAT3, ESR2, SORL1, PEX11B, HINFP, ZBTB49, SLC10A7, CRYGS, ZNF639, UBALD2, RNF115, NFKBID, ASPHD2, ANKRD13A, RC3H1, SAFB2, ELL, INO80C, RUBCN,
GATM, ANP32E, TRIM26, MBD4, RO60, MYNN, CPEB4, IL4I1, SNX29, TRIM35, LOC730257, MT-TD, PIAS2, RBM34, CHAMP1, ASB7, MAT2A, MYO9A, TARS2, KLHL24, NBPF11, SKIL, TAF5L, ZNF296, CREG1,
WDR76, RFTN1, HELQ, LINC00324, ALG9, RBBP5, B4GALT6, GTF2B, PPP1R2, NFKBIE, AKAP13, ZNF396, MYADML2, LRRC28, PIAS4, ZFAND6, TAF1A-AS1, SCOC-AS1, PURA, NFATC1, USP30-AS1, INPP5K, FDXACB1, CNST, FGF7P3,
ABHD8, TATDN2, MRPL16, ZNF644, MAP1LC3B, UBE2G1, MT-TS1, BCDIN3D, RGS10, ADORA2A, CDV3, LRRC37BP1, YTHDC1, NDUFAF3, DOK3, PTS, FYTTD1, NDUFAF1, RPP38, GRPEL2, ARFGAP3, PPP3R1, TLR9, AK3, BORCS8-MEF2B,
RNF138, CD83, GTF2E2, GGCX, MEF2B, SRP68, PRDM15, CSGALNACT2, AASDHPPT, ESCO1, STK4, RMI1, DIS3, TM2D3, G3BP2, LRCH3, BUD13, VPS8, SCAND2P, MALT1, SWAP70, MAPK1IP1L, USP1, ZNF814, VPS11,
LOC100128164, UBE4A, FAM174C, PPP2R1B, NXT1, GPER1, ADORA2A-AS1, DENND4A, RAB30, VCPIP1, CCDC69, THAP2, PELI1, GALR2, PLCL2, TBC1D5, MIDEAS, SLC25A38, CNOT6L, LINC00987, GNRHR2, CDKL3, MAFG-AS1, SOCS4, USP38,
YPEL5, ZNF547, CCT6B, PVRIG, MIR4315-1, DCAF4L1, METTL25, ZNF532, FANCF, MFAP1, GPANK1, MALINC1, ZNF416, ALDH5A1, RFX7, SMAD2, USP10, LRRC57, NAF1, RANBP3, TMC3, TERF2, FBXO45, ARIH2OS, JAK2,
MT-TK, GPBP1, SEC24D, TADA2B, RBM17, UBTD2, SMG1P2, RIOK2, KBTBD8, SELENOT, OAZ1, C15orf40, MED26, ARHGAP24, PYCR1, RNF13, RELB, DNAJC3, PRMT6, THAP6, ST20-MTHFS, OBI1, WDR48, GON7, C19orf25,
RRAGC, EXOG, SIRT4, TBC1D1, XPA, SLC25A46, GZF1, ZFAT, MIER1, C9orf43, MRPL46, SLC43A2, AZI2, LINC-PINT, MRPL53, SLC25A36, ACP4, MTHFS, NPAT, PLAGL2, BCDIN3D-AS1, USP2-AS1, LOC400590, TMEM131L, EMC6,
MFHAS1, NECAP2, MDFIC, COMMD2, NCK1, EYA3, RABIF, DR1, HDDC3, NSG1, ENSA, ZNF329, DBIL5P, ACAP2, SLBP, LOC642441, TMEM81, KLRG1, GGACT, ZNF580, BET1, KRT10-AS1, ST20, EFCAB5, BIK,
TEX9, SH2D3C, TRMO, ZNF770, MIEF1, ARL14EP, CLINT1, RMND5A, TSGA10, MYO1E, HYCC2, TRAPPC4, SLC25A51, WDR53, RNF126, ALKBH5, TBCEL, ZNF581, LZTFL1, RBM18, TNK2-AS1, OPA3, SIK3, MEF2A, SLC25A4,
INTS7, TBPL1, PHC3, ASNSD1, TRIB3, MIR3940, CCDC28B, TOPORS, ZSCAN29, CCDC32, ZNHIT2, ZNF587B, UFM1, ELAC1, FNDC3A, DBR1, ZNF561-AS1, SYCE1L, PRPSAP2, ACSF3, MARF1, BCL6, KLHL29, CDR2, MBLAC1,
COG2, MYH11, IDNK, BTG2, RASGRP3, TRIM69, HSPA14, RBBP4, TOMM20L, WDR37, H2BC12, TCEA1, TATDN3, FBXO10, MBNL1-AS1, RAMAC, RBM8A, LAMB2P1, GRB2, LINC01140, MT-TW, SENP8, RNGTT, YOD1, ALKBH8,
IDH1-AS1, DUSP11, UVRAG, LOC100130856, MT-TG, KDM4B, ZNF143, ICMT-DT, ATP5F1A, MTHFD2L, MTHFR, LSM10, LOC341056, MOB2, PPP1R2B, STIM2, LOC283922, IMP3, ZFAT-AS1, CBX4, DYRK3, ACTMAP, CISD2, ERICH6, TCP10L,
LOC646626, GDPGP1, CFAP119, ST20-AS1, FECH, RDH14, ANGEL2, RPSAP9, USP6, ZRANB2, NT5C1B-RDH14, CSK, IKBKE-AS1, LOC643387, MIR106B, CNTF, DUSP2, YJU2, CHTF8, PRELID3A, ZC3H4, ERVK3-1, PARL, ATOSA, NBPF12,
RAB35, HVCN1, LOC100287015, ANKRD10, TMED5, LEKR1, RAB5A, FEN1, R3HCC1, SELENOS, LPIN1, LSM8, MRPL57, LOC646021, CCDC163, RITA1, ZNF747, SBNO1, CLGN, GABARAPL2, GPR75-ASB3, CCDC117, ZMYM5, LOC440600, SERPINB9,
IDI1, SGPP2, TRPM7, EPS15, BCL7A, ZPR1, RNF6, GPR160, ZZZ3, LCP1, TIFA, ROCK1P1, B4GALT3, MIR4750, DNAJB13, GADD45B, BCL2A1, H3C10, RHOBTB2, ZRANB2-AS1, TERF2IP, MSL3, KCTD6, SYNC, CBFB,
CREBRF, ASB3, KHDC1, GLIPR1L1, RNF214, SGPP1, CCDC50, RRP8, GIN1, FOXP1, LCMT2, MIR186, SEMA4A, TKTL1, CYB561A3, MSANTD4, CD160, PPP4R3A, PPP1R15A, OVGP1, MBD2, MAP1LC3B2, TNFRSF11A, CRYZ, EIF2A,
SLC25A19, CD79A, PCED1B, LOC100287042, CNOT2, NLRP9, RFESD, NAALADL1, MIR4741, ELF1, PEX39, TXK, USP22, GLIDR, DCAF12, CHADL, PP2D1, RAB24, ZNF24, ATG13, ABHD3, STARD7-AS1, PUS10, OGFOD1, HYOU1,
ZNF554, LOC100506804, TMEM70, SYVN1, PRKRA, ZC3H11A, RNF7, SIK2, KBTBD3, C18ORF21, TFDP1, CCDC39, CYP2R1, USP3-AS1, ZBTB1, MT-TR, SAXO2, UBXN7, PPAT, FAM227B, ZNF524, ALG2, KBTBD6, SLC43A1, FAM81A,
AMIGO3, FBXW7, MISFA, SERF2, ZNF317, NOA1, CEBPG, CLEC4A, STARD5, SLC39A9, FCRLB, C1orf52, PCBP1-AS1, NEK8, LPP-AS2, DNAI7, RETREG3, THG1L, GEMIN7, ZNF589, LOC100129216, ARPC5L, INIP, RMP64, LOC100507258,
REL, GATC, DNAJB9, HPS3, LOC100288842, CD27-AS1, MAP3K13, SPCS2, CCDC183-AS1, HNRNPF, PLCG2, TAPT1, SET, PDPR, KBTBD4, ZNF18, TMEM102, ASB8, LOC285074, L3MBTL2, ZDBF2, MTDH, ZNF19, ACSBG1, ZNF22,
YEATS2, LOC100505771, TCEANC, CHAC1, LYN, MCCC1, DCUN1D2, WIPI2, SNAP47, CYP2U1, AURKAP1, SSR1, RPS28, IKBKE, BRI3BP, MIR22, METTL2A, UBE3D, TNFRSF13C, ARL15, CPNE5, LARP4, PIERCE2, NSUN3, AMDHD1,
TASOR2, GTF2IRD1P1, FAM87B, CIRBP-AS1, ZNF395, LAPTM5, SNORA84, SMC5, GABPA, MRPS11, CD27, DCP2, RGS16, JADE2, LOC100287329, IZUMO4, TMEM44-AS1, NXPH4, GOT2, ST6GALNAC4, NME9, RILPL2, FAM241A, NFKB1, HLA-DOB,
AKAP19, LOC646762, IDI2-AS1, PPP1CC, WDR41, SPTY2D1, LSG1, BRAF, SNHG21, ATP8B5P, ASB13, NCOA1, BMP2K, H3P6, CBL, PTPRCAP, POLG, RNF187, ZNF586, BFSP2, RUMY4, CYTH1, SNORA65, FOXN3, ZNF106,
ZC3H12C, STX5, H2BC15, BCL2L11, LIPE, ARHGAP17, HNRNPK, TFEB, TAF3, ZNRF2P2, SCARNA15, POU2F2, NAA50, AMFR, SNX11, SLC33A1, CDNF, HESX1, DESI1, KIAA0040, RNF138P1, ZNF324, LTB, FAM107B, HMG20A,
PRKD3, FAM167A, DEF8, ZNF274, PRKD2, ZNF275, SGF29, SMIM13, UBXN2A, EOLA2, SH2B2, CD22, ZNF107, TFB2M, UBE2J1, SESN2, RBM26, CBLN3, CTH, CBX3P2, JMY, ZBTB32, IL16, C16orf46, GNA13,
KCNMB3, SMIM15, ARIH2, SRRD, FAM120AOS, MIR3651, TTC14, IDH3A, RNF34, PJVK, RNF144B, LOC390937, THAP5, S1PR2, LYSMD2, RPAP3, ZNF286B, ZFAND4, MCPH1, SEC22A, ETFBKMT, FDX2, TREX1, COX14, FBXO48,
HAUS3, CLEC2D, FBXO25, MTO1, RAP1A, PRDM2, IRAK4, PPM1E, SAFB, TRAF4, DOHH, TUT7, CAAP1, GGA2, BLOC1S6, ADPGK-AS1, NSRP1, NKAPP1, MIR4271, CKAP2, APOM, ZNF2, SIN3A, SLC7A6OS, LCK,
ANKRD37, STAT4, TNK2, CREM, TIMM23B, ZXDB, ARHGEF3, SELENOF, ALKBH1, SMDT1, GPLD1, SLC15A4, TMEM161B-DT, CIPC, MIR630, SPOP, SHLD1, ZNF490, TLR1, UIMC1, IARS1, SLC25A53, SLC10A5, NUP50, MGC16142,
CDC123, H2AC13, TBX21, ALKBH3, MARCHF8, MIR1227, MIR616, C6orf52, COX7A2L, RHOG, ALKBH7, C1orf74, ZNF740, RAB41, ARLN, GTF2F1, ITPKB, TBC1D15, HMGA1P4, ACBD3, PRKAR2B, FAM120A2P, LOC283588, PXMP2, SLU7,
BACH2, LOC100132352, SCARNA9, EBLN3P, VPS45, IRF2BP1, H3-3A, PARS2, TRAPPC2B, CCDC183, UBE2D3, CYLD, TINF2, RIMS3, EOLA1, MPI, FNBP1, CAMLG, PAK2, SEL1L, FAM114A2, ATG4C, SMG1P3, PPP2R5C, TRIM68,
SNAI3, LOC100506302, ZNF79, ZNF252P-AS1, MIR3620, APH1A, LOC100133315, HAUS1, MCEE, EID1, STX17-AS1, ABI1, SLC1A5, DNAH12, CDCA7L, RAPGEF5, UBE2D2, NFXL1, DDIT3, FBXO22-AS1, IFI30, HSPA5, LINS1, SMAD5, VOPP1,
TYW1B, UBXN6, THAP1, PARD6A, NUDT5, EML2-AS1, NXPE3, PIAS1, TMED8, MRPL42P5, SND1, ADPGK, PLAC8L1, MYO6, ATP5MG, PITPNA-AS1, ZNF592, HSCB, GLRX5, MIR93, GCHFR, MIR3656, ERH, DHX34, MGARP,
ZNF593, ING1, YTHDC2, EDEM1, TIPIN, POP5, MRPL34, LOC100507250, NUP153, PLPP5, MAPRE2, RPA1, KLHL10, USP12, KTI12, STX18-AS1, UCP2, ZNF461, PPP2R3B, TAF1B, RPLP0, ZNF845, AKIRIN2, FMO5, ATP5IF1,
ZFP1, UBALD1, MR1, NLRC4, IFT20, BBS9, RPF1, TRIM23, USP7, IGIP, YAF2, BTG1, KLF12, THAP9, ZCCHC7, PNPLA8, TTC32, BANP, FBXO16, SNORD4A, LOC653712, RLIG1, CYFIP2, KIAA1586, RBM45,
DEDD2, BBS12, RPP25L, SEC24B-AS1, SUMO1P3, TRIM11, ARL8B, RBM48, HSPA13, ATF2, FICD, ERCC5, C4orf33, ARHGEF7, ZNF846, SRP14-DT, EYS, ERAP1, ZBTB6, PPHLN1, RPP38-DT, ZHX2, XRN1, LOC399491, ZNF267,
LAGE3P1, SLC7A5P1, WARS1, KANK1, TAF9, LOC100289495, SLC2A5, INTS15, JAZF1, PIK3IP1, LINC00294, RSBN1L, ZMYM6, SLC23A1, ZNF451, ELAVL1, TEX10, PPP3CC, TMEM232, PGM3, SREK1IP1, KCNN3, HDIP1, TENT2, PIM1,
RAB3GAP2, SRP19, OSBPL10, TICAM1, ECE2, ELF2, MAGEF1, PPTC7, FBXO33, PRKAB2, NAT1, NNAT, LOC344967, PCBP1, CARD8-AS1, PROSER1, NCR3LG1, TRIM21, HLA-DMB, DNAH11, SRP72, HLA-DMA, TOB2P1, RAPGEF6, ZCCHC10,
RPL35A, SNRNP48, SRSF8, MGME1, ARID4B, LOC100130093, UBE2R2, FIZ1, LAT2, LOC100505932, GSKIP, PDCD4-AS1, HSH2D, C1QL3, SEL1L3, TEX14, ATP5F1EP2, KHNYN, LRRC39, NAGK, SLX4IP, ATPAF1, GMDS, PPP4R2, PAIP2,
ZMAT3, JMJD4, THUMPD3-AS1, WDCP, HEXA-AS1, MCMDC2, CTCF, UTP25, ISG20, FAM220A, SLC9B1, RAD9B, USP3, PLEKHM3, BAG5, ACYP2, C2CD2L, ZNF600, NRL, TSLIG1, RAPGEF1, IRF2BP2, ZBTB38, LOC100130172, DOCK3,
ARF2P, PUM2, H1-2, POLR2E, SMAD4, DYRK1A, TRA2B, SEC61A1, MEX3C, MIR1248, ZNF773, UBP1, SENP6, RBM38, NATD1, KIF9-AS1, LOC100506476, LENG1, RAD51B, DUSP22, MT-TV, WIPF1, SARS1, MKNK2, PPM1D,
RBBP8, SLC35A5, ENTPD3-AS1, RASSF5, ZNF81, TPGS1, WDR89, ANKLE2, PSAT1, TVP23A, SMG1P5, ANKRD34A, PLCD4, ARPC2, INTS6-AS1, SLC7A6, SLC12A2-DT, ABAT, SNORA66, NCOA5, TXLNG, CCDC122, ADPRM, NFX1, MIR564,
GCSAM, NFE2L1, RNF10, PIM2, LYRM2, PHF6, TNFRSF10A-DT, SREBF2, TAS2R14, POPDC2, TRAF6, ZNF765, APBA3, NKRF, ANGPT2, CRYBB2P1, HCST, FAM111B, NOP2, RRAS2, MTND2P28, ERI1, LEAP2, CEPT1, PNRC2,
PKD2L2, GJA9, EFCAB12, SNORD51, POLR2M, KRCC1, RBM15B, GMEB1, TOLLIP-DT, LINC00467, CD37, MAD2L1BP, VEZT, LOC100294145, NUP42, PARP1, TXNDC11, OGFOD2, ITGAL, H2AC15, PTPN7, PAIP2B, C22orf39, NFATC2, RAD17,
DLG2, MOB3A, NDUFA7, ZNF557, SF3B4, SSR3, CHD1L, SLC6A9, ZNF232, VRK3, GRHPR, EEF1AKMT1, UBQLN1, DERL3, TRMT10A, PRDM10, ATR, FBXL12, RIC1, CAPN7, LINC02210, FAM76B, CYB5R2, STK17B, SPCS2P4,
ELK4, KATNAL2, GFI1, KCNRG, TMEM60, OSBPL9, FBXW4P1, LINC00926, N4BP1, RP2, IRF7, KANSL1, KAT2B, CD72, LYRM7, ZNF552, P2RX5, TMEM230, MESD, BTBD18, SS18L2, RFXAP, UBL7-DT, RFXANK, SMARCB1,
DYNLT2B, TMEM38A, ZNF394, SNRPA1, PAG1, ZNF22-AS1, THUMPD3, SEPTIN7, NOTUM, AIDA, SNORD38B, DENND1B, GGPS1, COXFA4L2, UBIAD1, MRPS34, RASSF1, TRAPPC2, MIR4426, ZSCAN16-AS1, SLC4A9, SHOC2, WAC, GEN1, PGGT1B,
CDC73, C1orf53, ZNF137P, TZMP1, CCDC9, ZNF175, INO80D, MON1B, ZFX, RFC1, EIF4EBP1, MED18, BCL10, TTC41P, KMT5A, CCNH, SNORA25, GPR146, PYCR2, PSMA3-AS1, TYK2, H2BC13, ZNF526, NVL, LRRIQ3,
ZNF510, WDR38, EHD4, LOC100287497, YARS1, LINC00662, CRHR1, ZNF787, FNDC8, ABT1, SMG7-AS1, PIGX, IGFLR1, HMGN4, MRPS31, MED31, FAM185A, RNU2-2, SWSAP1, RWDD4, RNU2-1, SMIM7, LOC100653247, AVIL, EIF4ENIF1,
TANK, LOC100291105, ZNF620, TVP23C, ASB14, ZSCAN12, NHLRC4, CNOT4, INHBE, LIN52, SCAND1, NUP88, FRG1, CA5BP1, TEC, FAM186B, MT-TM, SLC1A4, MIR590, SNHG32, UQCRBP1, LRRC23, TMEM69, CLP1, PPP6C,
MIR3618, ZNF671, FSIP1, COG3, CCR10, RNF32, METAP2, MIR4800, MIR2277, IQCB1, DBF4, GPCPD1, PSPN, COBLL1, NPAS1, USP27X-DT, PRPF19, TRAM1, LRP2BP, EIF4EBP3, TRANK1, TAF7, MEIG1, NSMCE3, MFAP3,
ZBTB34, BBX, RBMXL1, ZNF385C, LOC401127, CCNT1, PGM5P2, OAS2, CHD2, ANKRD13C-DT, ZFYVE1, VAMP1, TMEM183BP, DNAJB11, CLK1, KHSRP, LAMTOR3, ATAD2B, BMAL1, CHCHD7, STARD7, TMEM183A, C11orf71, RPS25, NXF1,
PLIN5, RAVER2, JMJD6, PCGF5, ABHD18, TCP11L2, FAABTP, PARP11, NIPSNAP3B, PPCDC, DNAJC19, UFSP2, NAPSA, CHN2, AFMID, TSPOAP1-AS1, TBC1D4, PIK3AP1, LRIG1, BPNT1, RANGRF, PKD1L3, SNORA63, RECQL5, LINC01128,
CCDC7, CASP3, MIR3153, A4GALT, TMEM123, CCDC62, GLMN, SEPSECS-DT, GCNA, ARMC8, RPL23AP53, SOS1-IT1, SNORD37, ASTE1, HCLS1, CCDC51, OSBPL11, SRPRB, SNORD2, MTF2, LOC100507670, RWDD2A, USP37, RAB29, ZNF48,
EPM2AIP1, SPRTN, LOC100507291, ATP6V1G2, UBE2L3, FKBP11, BIVM-ERCC5, ERN1, FOXP3, MAX, HS2ST1, ATPAF2, N4BP2, RASA2, ZNHIT3, THAP7, WEE2-AS1, TIMM9, ZNF574, LIMD2, MIR4775, MAP1S, MAP3K8, DCTPP1, PDCD10,
SNORA81, C16orf95, ARMCX3, ZNF227, SLC6A16, DGKE, LOC90834, C3orf62, SLC30A7, C2orf42, SMG1P1, LOC339666, AAR2, YBEY, RCC2, DCK, DCP1A, ZNF154, SEPTIN1, ATF7IP, RIOK3, DNAJC10, IKZF5, NRG4, GAB1,
CNOT10, E2F5, OSR2, NUDT4B, VCF2, EGR2, RASAL1, SERF2-C15ORF63, DDTL, SNORD42A, TBK1, NR4A3, GRAMD1C, SNU13, LOC644961, SYNGR2, ANKRD44, THAP11, DDT, OSBP, DNASE2, STAR, RRM2B, TMEM11, SERPINE3,
CNOT9, MZT1, COA6, PRMT2IP, ANAPC13, LOC400927, SEPTIN6, TMEM106A, IST1, E2F6, CARD8, SMCR8, ACTRT3, PROB1, KLF13, ACACB, MTRF1, N4BP3, BCO2, ABHD14A, DOP1A, ILRUN, EHHADH-AS1, EPN1, AMY2B,
PPM1K, RND1, MIR4742, IFI27L1, PIAS3, ANKRD12, MID1IP1, FNTA, ZNF140, HIGD1B, ACTR2, MAST4, CEP120, TTI2, MGAT3, MIR17HG, ATP6V1A, ATP11B, GFOD1, ITGB7, IP6K1, LRIF1, CHIC2, BCAS4, RLF,
LMCD1, UQCC4, BLTP3B, ATF3, EAF2, ICAM3, LINC00847, LEMD3, KIF2A, ZNF596, LOC100132731, LINC01465, SNORA50A, NUFIP2, FLJ13224, NLK
